microRNA set: adenine nucleotide transport (GO:0051503)
Species: Homo sapiens
Database: miEAA, GO Annotations indirect mature

microRNAs (40):
hsa-miR-1909-3p, hsa-miR-6722-3p, hsa-miR-4447, hsa-miR-361-5p, hsa-miR-6754-5p, hsa-miR-3151-5p, hsa-miR-335-3p, hsa-miR-6742-5p, hsa-miR-573, hsa-miR-374a-5p, hsa-miR-106b-5p, hsa-miR-636, hsa-miR-491-5p, hsa-miR-4275, hsa-miR-595, hsa-miR-10b-5p, hsa-miR-4270, hsa-miR-3611, hsa-miR-26a-5p, hsa-miR-335-5p, hsa-miR-877-5p, hsa-miR-373-3p, hsa-miR-92b-3p, hsa-miR-7-5p, hsa-miR-27b-3p,
hsa-miR-1305, hsa-miR-4795-5p, hsa-miR-6796-5p, hsa-miR-4450, hsa-miR-3198, hsa-miR-374b-5p, hsa-miR-4441, hsa-miR-6857-5p, hsa-miR-26b-5p, hsa-miR-3616-5p, hsa-miR-4472, hsa-miR-6077, hsa-miR-10a-5p, hsa-let-7b-5p, hsa-miR-93-3p
